GO term: notochord morphogenesis
Species: Bos taurus
Database: Gene Ontology annotations
Description: The process in which the anatomical structures of the notochord are generated and organized. The notochord is a mesoderm-derived structure located ventral of the developing nerve cord. In vertebrates, the notochord serves as a core around which other mesodermal cells form the vertebrae. In the most primitive chordates, which lack vertebrae, the notochord persists as a substitute for a vertebral column.
Identifier: GO:0048570
Parent terms: is a embryonic organ morphogenesis; part of notochord development
Child terms with annotated genes: notochord formation (1)
Aspect: biological process
Evidence codes: IEA electronic annotation; ISS sequence or structural similarity

Genes annotated directly (1):
- PPP1R35 (protein phosphatase 1 regulatory subunit 35): involved in, IEA; ISS

Further genes annotated to more specific terms (1):
CRB2
